melanin biosynthetic process from tyrosine (GO:0006583)
Drosophila melanogaster, FlyEnrichr library GO Biological Process GeneRIF

Set type: genes linked to the term through PubMed papers that mention both

Genes (9):
PPO2, 192347, knk, rgn, Ask1, heix, PPO1, Tep4, Spase12
